# MCM

Organism: Caenorhabditis elegans
Source: WormBase anatomy annotations

Neuron class of male specific interneurons (mystery cells of the male) that are born at the early L4 stage, when the male undergoes sexual maturation.

Genes expressed here (1):
- acc-2 (Acetylcholine-gated chloride channel subunit acc-2): WBPaper00049020

Further genes annotated to more specific terms (1):
- pdf-1 (Pigment dispersing factor homolog pdf-1)

Identifier: WBbt:0008612
Parent terms: is a interneuron; is a male-specific
Child terms with annotated genes: MCML (2); MCMR (2)
